Organism: Gallus gallus
Source: miRDB v6.0
Method: targets predicted by MirTarget, scored from 50 to 100; a score above 80 is most likely real

Predicted targets, score 80 to 90 (49):
- ABCG5 (ATP binding cassette subfamily G member 5)
- AK3 (adenylate kinase 3)
- ASB15 (ankyrin repeat and SOCS box containing 15)
- CBFB (core-binding factor beta subunit)
- CCDC160 (coiled-coil domain containing 160)
- CCNT2 (cyclin T2)
- CCSER1 (coiled-coil serine rich protein 1)
- CCT8 (chaperonin containing TCP1 subunit 8)
- CHFR (checkpoint with forkhead and ring finger domains)
- CHRDL1 (chordin like 1)
- CPQ (carboxypeptidase Q)
- DENND5B (DENN domain containing 5B)
- E2F3 (E2F transcription factor 3)
- ELAVL1 (ELAV like RNA binding protein 1)
- ENPP3 (ectonucleotide pyrophosphatase/phosphodiesterase 3)
- FAM171B (family with sequence similarity 171 member B)
- FLRT2 (fibronectin leucine rich transmembrane protein 2)
- GABRA4 (gamma-aminobutyric acid type A receptor alpha4 subunit)
- GOLGB1 (golgin B1)
- HIVEP1 (human immunodeficiency virus type I enhancer binding protein 1)
- JMJD1C (jumonji domain containing 1C)
- JMJD4 (jumonji domain containing 4)
- MAT2B (methionine adenosyltransferase 2B)
- MCAT (malonyl-CoA-acyl carrier protein transacylase)
- NAA25 (N(alpha)-acetyltransferase 25, NatB auxiliary subunit)
- NDUFA10 (NADH:ubiquinone oxidoreductase subunit A10)
- NDUFS4 (NADH:ubiquinone oxidoreductase subunit S4)
- NETO1 (neuropilin and tolloid like 1)
- NOS2 (nitric oxide synthase 2)
- NUDCD1 (NudC domain containing 1)
- PHACTR2 (phosphatase and actin regulator 2)
- POU2AF1 (POU class 2 homeobox associating factor 1)
- RNF34 (ring finger protein 34)
- ROCK2 (Rho associated coiled-coil containing protein kinase 2)
- RPS6KC1 (ribosomal protein S6 kinase C1)
- SIM1 (SIM bHLH transcription factor 1)
- SLC25A26 (solute carrier family 25 member 26)
- SLC4A5 (solute carrier family 4 member 5)
- SLC7A10 (solute carrier family 7 member 10)
- SOSTDC1 (sclerostin domain containing 1)
- SREK1 (splicing regulatory glutamic acid and lysine rich protein 1)
- SSB (Sjogren syndrome antigen B)
- TDO2 (tryptophan 2,3-dioxygenase)
- TENM2 (teneurin transmembrane protein 2)
- TMEM9B (TMEM9 domain family member B)
- VSTM4 (V-set and transmembrane domain containing 4)
- WASF3L (WASP family member 3 like)
- XKR6 (XK related 6)
- ZCCHC8 (zinc finger CCHC-type containing 8)

Predicted targets, score 90 to 100 (15):
ANO5 BCL11A CIMIP1 CMC4 FAM129A GABRB3 HCN1 HIPK3 LARP6 PDCD2 PIAS2 PLPP4 PROX1 SPMIP6 TMEM135

Transcript models since retired from RefSeq, score 80 or more (22):
- XM_015299459
- XM_015293112
- XM_015281261
- XM_015278973
- XM_015289410
- XM_015299669
- XM_015290307
- XM_015275979
- XM_015275300
- XM_015296671
- XM_015297461
- XM_015286182
- XM_015296465
- XM_015290641
- XM_015283621
- XM_015282433
- XM_015283890
- XM_015283933
- XM_015284730
- XM_015275281
- XM_015299670
- XM_015286183

microRNA: gga-miR-3533
